Gene list: store-operated calcium channel activity
Species: Homo sapiens
Database: Harmonizome dataset GO Molecular Function Annotations 2015
Description: A ligand-gated ion channel activity which transports calcium in response to emptying of intracellular calcium stores. (Gene Ontology, GO_0015279)
Link: http://amigo.geneontology.org/amigo/term/GO:0015279
Set type: molecular function

Genes (10):
STIM2, TRPC4, MS4A12, TRPC7, TRPC3, TRPC1, ORAI1, TRPC6, TRPC5, ZP3
